# Fatigue

Organism: Homo sapiens
Source: Enrichr library DisGeNET
Set type: genes associated with a disease
Resource: https://www.disgenet.org

Genes (329):
ABCB1, ABCC4, ABL1, ACE, ACHE, ACTN3, AGK, AIP, ALAS2, ALB, ANG, APRT, ARMC5, ASIC3, ATM, ATP7A, ATRX, ATXN2, BCL10, BCL2, BCL6, BCR, BID, BIRC3, BLNK,
BTK, BTNL2, C4A, C9orf72, CCND1, CCNF, CCR1, CD14, CD69, CD79A, CD79B, CDAN1, CDC73, CDH23, CFAP410, CHCHD10, CHMP2B, CHPT1, COL6A2, COMT, CPT1A, CPT2, CREB1, CRP, CTLA4,
CTNNB1, CXCL8, DAO, DBI, DCTN1, DDB2, DHDDS, DMD, DNAJC6, DUOX2, DUOXA2, E2F1, EIF3K, ELANE, ENTPD1, EPCAM, EPHA4, EPO, EPOR, ERAP1, ERBB4, ERCC2, ERCC3, ERCC4, ERCC5,
F8, FAAH, FAN1, FAS, FGF23, FH, FIG4, FOXE1, FOXP1, FUS, GATA1, GATA2, GBA1, GCH1, GCK, GFPT1, GLA, GLE1, GLI2, GNAS, GPR101, GPT, GSTZ1, HBA1, HBA2,
HESX1, HFE, HLA-B, HLA-DPB1, HLA-DRB1, HNF1A, HNF4A, HNRNPA1, HSD11B2, HSP90B2P, HTR2A, IDO1, IFI27, IFNA1, IFNA13, IFNA2, IFNG, IGFBP3, IGH, IGHM, IGLL1, IKZF1, IL10, IL12A, IL12A-AS1,
IL12B, IL17F, IL1B, IL2, IL23R, IL4, IL6, IL6R, INSR, IYD, JAK2, JPT1, KIF1B, KIF23, KIT, KLK4, KLRC4, KRAS, LAMA2, LBR, LHX3, LHX4, LRPAP1, LRRC8A, MALT1,
MAPK14, MATR3, MAX, MDH2, MEF2C, MEFV, MEN1, MET, MIP, MIR145, MLH1, MLH3, MLX, MMACHC, MMADHC, MPL, MSH2, MSH6, MT-CO1, MT-CO2, MT-CO3, MT-ND1, MT-ND4, MT-ND5, MT-ND6,
MT-TF, MT-TH, MT-TL1, MT-TQ, MT-TS1, MT-TS2, MT-TW, MTMR14, MYH7, NDUFS4, NEFH, NEK1, NFKB1, NFKB2, NKX2-1, NKX2-5, NLRC4, NLRP3, NOS1, NOS2, NR3C1, NT5E, OPTN, OTX2, P2RX4,
P2RX5, P2RY1, PAX8, PDC, PDE11A, PDE8B, PDGFRA, PFN1, PIGA, PIGT, PIK3CA, PIK3R1, PMS1, PMS2, PNKD, POLDIP3, POMGNT1, PON1, PON2, PON3, POU1F1, POU5F1, PPARGC1A, PREPL, PRKACA,
PRKAR1A, PROP1, PRPH, PRTN3, PSTPIP1, PTGS2, PTH, PTPN22, PTPN3, PYGM, REM1, RET, RNASEL, RPL11, RPL15, RPL18, RPL26, RPL27, RPL35, RPL35A, RPL5, RPS10, RPS17, RPS19, RPS24,
RPS26, RPS27, RPS28, RPS29, RPS7, RUNX1, SCNN1B, SCNN1G, SDHA, SDHAF2, SDHB, SDHC, SDHD, SERPINA6, SH2B3, SLC11A1, SLC17A5, SLC18A2, SLC18A3, SLC22A3, SLC25A26, SLC26A4, SLC2A10, SLC3A1, SLC40A1,
SLC5A5, SLC6A4, SLCO1C1, SOD1, SOX3, SQSTM1, STAT4, STEAP3, SYNJ1, TAF15, TAFAZZIN, TARDBP, TAT, TBK1, TBX19, TCF3, TCL1A, TET2, TFR2, TG, TGFBR2, TIMELESS, TLR4, TMEM127, TNF,
TNFRSF10A, TNFRSF1B, TNFSF13B, TNNI3, TNNT1, TNXB, TPH2, TPO, TREM2, TRPV1, TSHB, TSHR, TSR2, TWNK, TYMS, UBAC2, UBQLN2, UGT1A1, UNC13A, USP8, VAC14, VAPB, VCP, VHL, VPS13A,
WAS, WIPF1, XPA, XPC
